GO term: Prp19 complex
Species: Candida dubliniensis CD36
Database: Gene Ontology annotations
Description: A protein complex consisting of Prp19 and associated proteins that is involved in the transition from the precatalytic spliceosome to the activated form that catalyzes step 1 of splicing, and which remains associated with the spliceosome through the second catalytic step. It is widely conserved, found in both yeast and mammals, though the exact composition varies. In S. cerevisiae, it contains Prp19p, Ntc20p, Snt309p, Isy1p, Syf2p, Cwc2p, Prp46p, Clf1p, Cef1p, and Syf1p.
Identifier: GO:0000974
Parent terms: is a protein-containing complex
Aspect: cellular component
Evidence codes: IEA electronic annotation

Genes annotated directly: part of, IEA (4):
BUD31, SMD2, CD36_11810, CD36_24560
